# congenital disorder of glycosylation Ic

Organism: Xenopus laevis
Source: Alliance of Genome Resources disease annotations
Evidence codes: IEA electronic annotation

A congenital disorder of glycosylation I that is characterized by psychomotor retardation with delayed walking and speech, hypotonia, seizures, and sometimes protein-losing enteropathy and has material basis in homozygous or compound heterozygous mutation in the ALG6 gene on chromosome 1p31.

Associated genes (2):
- alg6.L (ALG6, alpha-1,3-glucosyltransferase L homeolog): implicated via orthology, IEA based on ALG6 (Hsa)
- alg6.S (ALG6, alpha-1,3-glucosyltransferase S homeolog): implicated via orthology, IEA based on ALG6 (Hsa)

Identifier: DOID:0080555
Synonyms: ALG6-CONGENITAL DISORDER OF GLYCOSYLATION 1C; ALG6-RELATED CONDITION; carbohydrate-deficient glycoprotein syndrome type I, with deficient glycosylation of dolichol-linked oligosaccharide; carbohydrate-deficient glycoprotein syndrome type V; CDG1C; CDG Ic
Parent terms: is a congenital disorder of glycosylation type I; is a autosomal recessive disease
